Relations of Homo sapiens CSMD3 in curated interaction databases, through Pathway Commons

CSMD3 interacts with NEK4 (IntAct/BioGRID) [PMID 25798074]; NUP43 (BioGRID) [PMID 24927568].